Organism: Homo sapiens
Source: DSigDB
Evidence: text mining of abstracts

Genes named with it (1):
- KSR1 (kinase suppressor of ras 1): PMID 20307324, 22562751, 22957716, 21344147, 24320689, 24761735

Compound: flumequine
